Structure: CEPDR
Species: Caenorhabditis elegans
Database: Alliance of Genome Resources curated wild-type expression
Description: Cephalic neurons, contain dopamine
Identifier: WBbt:0004937
Parent terms: is a CEP; is a head neuron; is a embryonic cell; part of dorsal ganglion; part of cephalic sensillum dorsal right

Genes expressed here (69):
- acc-2 (Acetylcholine-gated chloride channel subunit acc-2): (Nematoda Life Stage, in situ reporter) PMID:33378642
- ace-1 (Acetylcholinesterase 1): (Nematoda Life Stage, in situ reporter) PMID:10438595
- acr-5 (Acetylcholine receptor subunit alpha-type acr-5): (Nematoda Life Stage, in situ reporter) PMID:33378642
- alr-1 (Homeobox ARX homolog alr-1): (L4 larva Ce, in situ reporter) PMID:32814896
- arrd-17 (Arrestin domain-containing protein 17): (Nematoda Life Stage, in situ reporter) PMID:22300764
- arrd-4 (Arrestin C-terminal-like domain-containing protein): (Nematoda Life Stage, in situ reporter) PMID:33378642
- asic-1 (Degenerin-like protein asic-1): (Nematoda Life Stage, in situ reporter) PMID:19037257; (Nematoda Life Stage, in situ reporter) PMID:36200489
- atat-2 (Alpha-tubulin N-acetyltransferase 2): (Nematoda Life Stage, in situ reporter) PMID:21068373
- bas-1 (Aromatic-L-amino-acid decarboxylase): (Nematoda Life Stage, in situ reporter) PMID:15287963; (Nematoda Life Stage, in situ reporter) PMID:33378642
- cat-1 (Major facilitator superfamily (MFS) profile domain-containing protein): (Nematoda Life Stage, immunohistochemistry) PMID:9870940
- cat-2 (Biopterin-dependent aromatic amino acid hydroxylase family profile domain-containing protein;Tyrosine 3-monooxygenase): (Nematoda Life Stage, in situ reporter) PMID:12887685; (Nematoda Life Stage, in situ reporter) PMID:10572056
- cat-4 (GTP cyclohydrolase 1): (Nematoda Life Stage, in situ reporter) PMID:25808955
- ceh-10 (Homeobox protein ceh-10): (Nematoda Life Stage, in situ reporter) PMID:7789259
- ceh-100 (Homeobox domain-containing protein): (L4 larva Ce, expression assay) PMID:32814896
- ceh-21 (Homeobox protein ceh-21): (L4 larva Ce, in situ reporter) PMID:32814896
- ceh-30 (Homeobox protein ceh-30): (L4 larva Ce, in situ reporter) PMID:32814896
- ceh-38 (Homeobox protein ceh-38;One cut domain family member): (L4 larva Ce, in situ reporter) PMID:32814896
- ceh-39 (Homeobox protein ceh-39): (L4 larva Ce, in situ reporter) PMID:32814896
- ceh-40 (Homeobox protein ceh-40): (Nematoda Life Stage, in situ reporter) PMID:23788625
- ceh-41 (Homeobox domain-containing protein): (L4 larva Ce, in situ reporter) PMID:32814896
- ceh-43 (Homeobox domain-containing protein;Homeobox protein ceh-43): (L4 larva Ce, in situ reporter) PMID:32814896
- ceh-44 (Homeobox protein cut-like ceh-44): (L4 larva Ce, expression assay) PMID:32814896
- ceh-48 (One cut domain family member): (L4 larva Ce, in situ reporter) PMID:32814896
- ceh-58 (Homeobox domain-containing protein): (L4 larva Ce, expression assay) PMID:32814896
- ceh-74 (Homeobox domain-containing protein): (L4 larva Ce, in situ reporter) PMID:32814896
- ceh-82 (Homeobox domain-containing protein): (L4 larva Ce, in situ reporter) PMID:32814896
- ceh-88 (Homeobox domain-containing protein): (L4 larva Ce, in situ reporter) PMID:32814896
- ceh-89 (Homeodomain-only protein): (L4 larva Ce, expression assay) PMID:32814896
- che-2 (WD_REPEATS_REGION domain-containing protein): (Nematoda Life Stage, in situ reporter) PMID:10518500
- cle-1 (Collagen alpha-1(XVIII) chain;Endostatin domain-containing protein;Fibronectin type-III domain-containing protein): (Nematoda Life Stage, in situ reporter) PMID:11257122
- dat-1 (Sodium-dependent dopamine transporter): (Nematoda Life Stage, in situ reporter) PMID:22908044; (Nematoda Life Stage, in situ reporter) PMID:18508862; 5 more
- dop-2 (Dopamine receptor 2): (Nematoda Life Stage, in situ reporter) PMID:12887685
- dop-3 (Dopamine receptor 3): (Nematoda Life Stage, in situ reporter) PMID:33378642
- efhc-1 (DM10 domain-containing protein): (Nematoda Life Stage, in situ reporter) PMID:27193298; (Nematoda Life Stage, in situ reporter) PMID:30810526; 1 more
- egl-43 (Zinc finger protein egl-43): (Nematoda Life Stage, immunohistochemistry) PMID:10049362
- exc-7 (RRM domain-containing protein): (newly molted young adult hermaphrodite Ce, expression assay) PMID:32550450
- fax-1 (Nuclear hormone receptor family member fax-1): (Nematoda Life Stage, in situ reporter) PMID:10648229
- flp-12 (FMRF-Like Peptide): (Nematoda Life Stage, in situ reporter) PMID:33378642
- flp-22 (SPSAKWMRF-amide 3): (Nematoda Life Stage, in situ reporter) PMID:15236235
- gpa-18 (G Protein, Alpha subunit): (Nematoda Life Stage, in situ reporter) PMID:33378642
- hlh-13 (Helix-loop-helix protein 13): (Nematoda Life Stage, in situ reporter) PMID:25340742; (all stages Ce, in situ reporter) PMID:19103192
- lgc-41 (Ligand-Gated ion Channel): (Nematoda Life Stage, in situ reporter) PMID:36413500
- lin-41 (Protein lin-41): (Nematoda Life Stage, expression assay) PMID:35622497
- mapk-15 (Mitogen-activated protein kinase 15): (Nematoda Life Stage, in situ reporter) PMID:28745435; (Nematoda Life Stage, in situ reporter) PMID:28842414; 1 more
- mdl-1 (Mad-like protein 1): (Nematoda Life Stage, in situ reporter) PMID:9764821
- nhr-67 (Nuclear hormone receptor family member nhr-67): (Nematoda Life Stage, in situ reporter) PMID:19641012
- nid-1 (Nidogen): (Nematoda Life Stage, RNA in situ) PMID:10753123
- nmgp-1 (Neuronal Membrane GlycoProtein): (adult hermaphrodite Ce, in situ reporter) PMID:34816431
- nphp-2 (ANK_REP_REGION domain-containing protein): (Nematoda Life Stage, in situ reporter) PMID:25501555
- nsy-7 (Transcription factor nsy-7): (L4 larva Ce, in situ reporter) PMID:32814896
- octr-1 (G-protein coupled receptors family 1 profile domain-containing protein): (Nematoda Life Stage, in situ reporter) PMID:18057198
- osm-6 (Intraflagellar transport protein 52 C-terminal domain-containing protein): (Nematoda Life Stage, in situ reporter) PMID:9475731
- pnc-1 (nicotinamidase): (Nematoda Life Stage, in situ reporter) PMID:24753121
- ptc-3 (Protein patched homolog 3): (Nematoda Life Stage, in situ reporter) PMID:21215260
- qdpr-1 (Dihydropteridine reductase): (Nematoda Life Stage, in situ reporter) PMID:25808955
- sin-3 (Paired amphipathic helix protein sin-3): (Nematoda Life Stage, in situ reporter) PMID:17506990
- sng-1 (Synaptogyrin homolog 1): (Nematoda Life Stage, in situ reporter) PMID:21689733
- srab-12 (Serpentine Receptor, class AB (class A-like)): (Nematoda Life Stage, in situ reporter) PMID:15618405
- sulp-2 (STAS domain-containing protein): (Nematoda Life Stage, in situ reporter) PMID:15814591
- tba-9 (Tubulin alpha chain): (Nematoda Life Stage, in situ reporter) PMID:20421600
- tbb-4 (Tubulin beta-4 chain): (Nematoda Life Stage, in situ reporter) PMID:20421600
- trp-4 (Ion transport domain-containing protein): (Nematoda Life Stage, in situ reporter) PMID:33378642
- tsp-17 (Tetraspanin-17): (Nematoda Life Stage, in situ reporter) PMID:25474638
- ttll-11 (Tubulin polyglutamylase ttll-11): (Nematoda Life Stage, in situ reporter) PMID:29129530
- tyra-3 (G-protein coupled receptors family 1 profile domain-containing protein): (Nematoda Life Stage, in situ reporter) PMID:18057198; (Nematoda Life Stage, in situ reporter) PMID:21412235
- unc-9 (Innexin;Innexin unc-9): (Nematoda Life Stage, in situ reporter) PMID:19621339
- vab-3 (Paired box protein 6 homolog): (L4 larva Ce, in situ reporter) PMID:32814896
- vem-1 (Protein vem-1): (Nematoda Life Stage, in situ reporter) PMID:15483120
- zfh-2 (Zinc Finger and Homeobox;Zinc finger homeobox protein 4;Zinc finger protein): (L4 larva Ce, expression assay) PMID:32814896
